Set: HP_DYSTONIA
Species: Homo sapiens
Database: MSigDB 2026.2.Hs, Human Phenotype Ontology
Description: Dystonia. An abnormally increased muscular tone that causes fixed abnormal postures. There is a slow, intermittent twisting motion that leads to exaggerated turning and posture of the extremities and trunk. [https://orcid.org/0000-0002-0736-9199]
Exact source: HP:0001332

Members (600):
PLEKHG2, GLI2, SUCLG1, YY1, TMEM163, MARS2, FGF8, HPDL, SALL4, RNASEH2A, KCNN2, PRKCG, STXBP1, PCBD1, SPTAN1, ATP5F1B, MT-ND6, SHH, MT-TL2, UPB1, MED27, UCHL1, DEPDC5, STX16, SQSTM1,
TNR, RNASEH2C, LSM11, CNTNAP1, CHASERR, HK1, PLAA, TM2D3, NDUFAF4, GNAO1, RNU4-2, HACE1, COQ9, HPCA, JAM2, CACNA1A, VPS35, SIK1, ECM1, SCN1A, PDGFB, SPTSSA, KCNJ10, GRIN1, ARV1,
SYT1, MT-ND2, TSEN15, ACER3, TBC1D24, PIK3R5, EARS2, CWF19L1, UQCRQ, PIGA, UBE3C, NAXD, PODXL, SEPSECS, FBXO7, TGIF1, ABCD1, AFG3L2, COQ4, VAMP1, FLI1, SAMHD1, ZIC2, COQ2, DRD5,
CARS1, AP3D1, CHN1, MDGA2, GDAP2, TRPM3, MECP2, GNE, COLEC11, LRRC7, PI4KA, XPR1, UFM1, PCDH12, GABRB2, PDHA1, NEK9, CP, TUBB4A, SCP2, PCCA, ESAM, GTPBP2, SDHA, TEK,
CABP4, TMEM67, DNM1L, JPH3, YIF1B, RNU2-2, BCAP31, TUBA1A, SIGMAR1, CLCN4, THAP1, NPC1, PGBD5, IMPDH2, TSFM, ATG7, SLC18A2, PANK2, CUX2, FUCA1, MAT1A, SLC2A1, VAMP2, AARS1, TAF1,
SPTLC2, MAPT, OFD1, MMADHC, TMEM63B, TRIT1, SDHD, KICS2, KARS1, ALS2, ADH1C, DNAJC12, CHRNB2, ARSA, PLCH1, SNAPC4, HTT, KCNMA1, UBR5, FASTKD5, ACADS, WDR45, REPS1, MMUT, ATXN8OS,
TGFB2, VCP, NDUFS3, HIBCH, POLR1B, ZNF142, KCNC3, KCNT1, STAG2, CASR, RNU7-1, NDUFS8, NDUFA6, ITPR1, NKX2-1, EPG5, MTO1, DLD, CHMP2B, ANO3, ATN1, COL25A1, NPC2, SLC1A3, CACNA1B,
ATXN3, CDC40, PDHX, LONP1, SPR, MED23, GPRC5B, ATCAY, MT-ND4L, DNAJC6, PCCB, UBQLN2, KAT6A, FBXL4, GCH1, MT-CYB, ALDH6A1, NDUFAF5, SNCA, SLC25A22, NDUFA9, ACTB, KIF1C, CRIPTO, ATXN2,
CBS, NAA10, KCNQ2, PTCH1, DALRD3, NODAL, NIT1, NDUFS7, SLC39A8, MAFB, GLE1, SUCLA2, TOR1A, SLC30A9, TXN2, WDR73, GABBR2, CACNA1G, POLG, KCNQ3, BORCS8, ACBD6, ATXN1, FOXG1, SERAC1,
SPOP, UBTF, CDK10, CRLS1, SYNJ1, VPS13C, EPRS1, STN1, MT-TT, HIVEP2, GSX2, FGFR3, HEPACAM, IREB2, DHX30, PNKP, MCCC1, RFX7, GRIA2, ALG3, MT-ATP6, SH2B1, GNB1, PIGQ, GAMT,
ISCA2, DNAJC19, QDPR, COL6A3, APOE, AGTPBP1, LIPT2, FGFR1, HPRT1, CTCF, PSAP, PRKAR1B, STARD7, ACTA1, ATP5F1A, CEP85L, SLC6A8, SLC30A10, CLPB, SLC19A3, RRP12, PRDX3, PTS, SCN8A, TCOF1,
HSD17B10, EMC1, GJC2, AMPD2, CYP1B1, NAA60, RFC4, ATM, REEP1, FLVCR1, MT-TV, TACSTD2, CHRNA2, KIF21A, SPG11, TANGO2, ECHS1, NBEA, GAD1, NDUFS1, LGI1, CMPK2, PI4K2A, TMEM240, TBP,
ATPAF2, CNTNAP2, SCN1B, AFG2B, SGCE, TH, ALDH18A1, IARS2, KDM6B, DLL1, SCN2A, POLR1A, KCTD17, AARS2, FUS, SUPT16H, CTC1, IRF2BPL, DTYMK, PIGP, NR4A2, MECR, MOGS, ATP5F1D, KCNA4,
TIMM8A, ADCY5, SLC6A3, PMPCB, TTBK2, FTL, ATP13A2, NKX6-2, COX18, VPS41, B3GALT6, SPRED1, AP4S1, GLB1, NDUFAF6, VPS4A, B4GALNT1, PNPLA8, CRH, KLHL20, VPS13A, TMEM151A, TUBB3, STUB1, COASY,
ALG9, PNPT1, TREX1, MT-ATP8, PLA2G6, TSPOAP1, MT-ND1, ATAD3A, LRRK2, SEL1L, SCO2, MT-TW, HECW2, HNRNPH1, SMC1A, BCKDK, IFIH1, UGGT1, VPS13D, HSPG2, DEGS1, VPS11, UBA5, RAB32, LRPPRC,
SNCAIP, UFC1, ATP5PO, TBCD, NEUROD2, SHQ1, PHOX2A, CASK, RPS6KC1, AP4M1, EIF2AK2, ALDH3A2, TMEM106B, SYNGAP1, MT-ND5, ACOX1, TWIST1, NDUFA12, NTNG1, TACO1, SLC25A42, NDUFA2, TTC19, SURF1, GBA1,
INPP4A, MRE11, SIX3, MYOC, ERLIN1, ELFN1, LIPT1, RNASEH2B, STIL, C19orf12, DMXL2, GRIN2B, FA2H, DONSON, SPTBN1, AP4E1, RNASET2, PRDM13, NAV3, MT-ND3, GALT, RNF170, CHD8, AUH, COX20,
GFM2, AFG2A, MLC1, PLP1, FDXR, SLC32A1, PPP2R2B, PRKN, MPV17, DLG5, SLC35B2, SLITRK2, DNAJC13, SLC9A6, DRD2, HTRA2, ARX, CHRNA4, PCGF2, FRMD5, MT-TL1, NUP62, PDGFRB, COL6A2, MT-ND4,
FBLN1, DCAF17, GFM1, PRKRA, TSEN34, PPFIA3, COXFA4, VAC14, PRRT2, PSEN1, TSEN2, MRPS34, FOXP2, TMEM63C, SLC44A1, LTBP2, GNAS, PPFIBP1, NGLY1, CPLX1, GRIK2, PINK1, WARS2, GNA11, FH,
ATP5F1E, SOX10, TRPV4, HEXB, ACSF3, CDON, POLR3K, POLR1C, MCOLN1, RARS1, TPK1, CYP2U1, TPI1, WDR83OS, GTF3C3, FARS2, CYP27A1, CACNA1E, ALG2, COPB1, GNAL, DHDDS, BSCL2, ATP7B, COL6A1,
SLC13A5, SLC20A2, TRAPPC12, SLC16A2, KMT2B, GCDH, POLR3A, RHOBTB2, UGDH, CARS2, KCNA1, FXN, TSEN54, RAB11B, PHLDB1, ADAR, PPIL1, CYB5A, PDE2A, COL4A1, ATP1A2, ZC4H2, GRIN2A, ATP1A3, CYB5R3,
SLC2A3, OGDH, COL12A1, MT-CO3, SLC39A14, FTH1, KCNK3, BCAS3, H4C5, POLR3B, ATXN8, GIGYF2, ITGA7, GM2A, TRIM8, MYF5, EIF4G1, DISP1, NADK2, MT-TK, VPS37A, APTX, MYORG, VPS16, SORD,
DLAT, CDKL5, ATP5MK, ASL, POLR1D, MLYCD, CKAP2L, TGM6, CLTC, SPTLC1, MDH2, TTPA, SRPK3, XK, TRAPPC11, ATP5MC3, PURA, GCSH, TUBB2B, SDHB, FGFR2, GRM7, COQ8A, UBAP2L, PNKD,
DDC, SUOX, NUP54, TRMT2B, DCTN1, SYNE1, CIZ1, SNORD118, AOPEP, TARDBP, MICU1, AQP4, SETX, OCLN, UBAP1, AP4B1, MRPS25, RAB3A, ROBO3, GAS1, PARK7, FOXH1, NAXE, HINT1, FITM2
